Organism: Homo sapiens
Source: ChEA3 tissue library, hematopoietic
Content: genes co-expressed with the factor in samples of this tissue

Co-expressed genes (300):
CH17-53B9.4, RP11-8L18.2, AC243790.1, CYP4F29P, BTN2A3P, DDTP1, NOTCH2P1, LACRT, LRRC3C, CTC-451A6.5, F12, RP11-164H5.1, ZNF516, RP13-24G8.2, PNPT1P1, RP11-229C3.4, PLAC8L1, HEYL, ZBED8L, LAMP2, TCEANC2, NADSYN1, CT45A11P, RP11-1110J8.1, C17orf67,
YJU2B, C1orf198, OR7E111P, OR13E1P, SLC1A4, RPS11, TOMM20P1, PABIR2, AGAP2, RP11-1018J11.1, AC006449.1, AC006449.2, B4GALT3, GPX7, PSMD5, BEND7, RBP2, AC002543.2, RP4-809F4.1, PIGT, ADAM17, RP11-382J24.2, RP5-892G5.2, RP11-468O2.1, RPL31P50,
RPL7P54, NUDT12, MKRN4P, LRRC70, NRG3, RP11-231C14.6, ISCA1P1, ANKRA2, CRABP1, TMEM176A, PEX2, RP11-1319K7.1, RP11-195E2.2, LMTK3, METTL23, AC009263.2, NKAIN2, UGT1A10, SAT2, METTL6, EEF1A1P39, MRPL50, CSRP1, SASS6, RPL7P22,
RP11-91A18.1, TMOD4, ADGRL3, TNFSF12, STAC, RP11-568G20.2, KRT80, RP11-481H12.1, SLC25A24, PHAF1, RP11-763B22.3, SUN1, PDCD7, GCSHP5, AC171558.3, PTRHD1, RP11-191A15.4, AC091492.2, ANKFN1, RP11-112J1.1, BBLN, BIN2, HECTD2, ZNF886P, SOX5P1,
USP40, CD58, AC008074.5, RBM22, RP11-490K7.4, DDX50P2, RPL37P25, CTD-2561J22.1, EID3, KRTAP13-2, BIN2P1, AC008155.2, PNMA1, RIT1, OLA1, GPR22, CCDC184, ETFDH, GPRASP1, RGP1, LYRM9, RP11-90E9.1, RPSAP17, RP11-460N20.7, MT1F,
GS1-184P14.2, CYP51A1, NOP56P1, RP11-498D10.8, DDX18P6, SAXO1, B3GNT9, MLF1, RPL23AP19, AC002069.5, ZNF682, TMEM244, TF, CCNG1, ARMCX5, PDSS1P2, ZNF271P, MAGEA10, RP11-15E18.5, ZNF883, SMIM10, RP11-104G3.7, RP3-340H11.2, CD109, RP11-104G3.2,
RTN4RL1, ZNF146, METTL18, RP11-453O22.1, RP11-359B20.1, C8orf44-SGK3, ACTMAP, LTV1, RP11-629F19.1, UBE2K, ARL17B, RP11-108M9.5, AGK, SLC35F5, ZC3H12C, ENO2, RP11-296A18.5, RPL5P15, RPL29P33, RP11-406H23.5, IER5L, DIABLO, URGCP, RP11-440K22.1, RPS26P6,
TOR1A, LIN7B, AC090804.1, IGBP1, NEXN, ATP5PDP4, RABEPK, ZNF141, ZAR1L, IMPACT, CTC-287O8.1, RP11-420K14.3, RP3-347M6.1, STON2, CTD-3105H18.16, FAM199X, EGFEM1P, RP11-810F22.1, RP5-1147A1.2, LRRC4C, PPIAP9, RP4-560B9.6, PLCD1, RP11-727A23.8, GNPDA2,
LL22NC03-23C6.12, ATP6V1E1, RPL35AP35, CPM, IGHVIII-67-4, RPSAP55, JPH1, NOL3, AMD1P2, AC104389.32, ACAP2, ZC2HC1A, OR13C3, PPIAP20, DERA, ZNRD2, CROCCP1, RP11-214N16.2, HMGN1P28, PILRB, ADAM33, YWHAZP3, DOK4, RPS26P4, DMRT1,
TVP23C-CDRT4, RPS3AP40, PLEKHA6, IGSF22, CPNE8, CBX6, PAK6, RPL29P28, MRPS26, ANKRD46, POLR2MP1, SLC5A1, HNRNPA1P3, RPL12P13, SMO, GOLGA1, DYTN, LUZP6, ATL1, RPSA, TGIF2, FMO9P, RPL17P50, C1RL, GALNT4,
RP11-291L19.1, GCSH, RHPN2, CH17-431G21.1, AC019050.1, NPIPA2, WNK4, KRT8P15, QSER1, CYP7B1, RP11-402L5.2, RP11-553N16.1, TMEM98, KCNJ14, PQBP1, AK1, ALG1L1P, RP11-412B14.2, BHMT2, CHMP3, LIAT1, RPP21, HMGA2, RP11-18B3.3, PFN4,
RP11-641C17.2, RP3-375P9.2, UTP23, B9D2, IFI27L2, RP11-10G12.1, CA13, OR2A9P, RSL24D1P9, PAX4, CTF1, ACOT9, CLIP4, RP11-481K9.4, RPL6P25, AC009474.2, RP11-345J13.1, TRIM60P17, MIDEAS, PPIAP13, RP11-298A10.2, UBE2R2, FBXO22, CPHL1P, RP11-452D2.2

Transcription factor: ZFHX2 (zinc finger homeobox 2)
